GO term: chromosome, telomeric region
Species: Xenopus tropicalis
Database: Gene Ontology annotations
Description: The end of a linear chromosome, required for the integrity and maintenance of the end. A chromosome telomere usually includes a region of telomerase-encoded repeats the length of which rarely exceeds 20 bp each and that permits the formation of a telomeric loop (T-loop). The telomeric repeat region is usually preceded by a sub-telomeric region that is gene-poor but rich in repetitive elements. Some telomeres only consist of the latter part (for eg. D. melanogaster telomeres).
Identifier: GO:0000781
Parent terms: is a chromosomal region
Child terms with annotated genes: chromosome, telomeric repeat region (11)
Aspect: cellular component
Evidence codes: IBA biological aspect of ancestor; IEA electronic annotation; ISS sequence or structural similarity

Genes annotated directly (4):
- kash5 (KASH domain containing 5): is active in, IBA
- lrwd1 (leucine-rich repeats and WD repeat domain containing 1): located in, ISS; IEA
- proser1 (proline and serine rich 1): is active in, IBA
- stn1 (STN1, CST complex subunit): located in, ISS; IEA

Genes annotated directly: located in, IEA (27):
mre11 LOC101734425 ten1 nbn rif1 telo2 terf1 rad50 sirt6 dhx36 nsmce4a pot1 atrx terf2ip tert smg6 terf2 wrn acd nsmce1 hmbox1 ctc1 smc5 dclre1b tnks2
znf827 tnks

Further genes annotated to more specific terms (2):
tinf2, rad17
